Organism: Homo sapiens
Source: miEAA, NPInter precursor

microRNAs (1):
- hsa-mir-150

microRNA set: AC027612.6
